# metachronous

Organism: Homo sapiens
Source: Harmonizome dataset GeneRIF Biological Term Annotations
Set type: biological term
Association: gene-biological term associations from literature-supported statements describing functions of genes
Measurement: association by literature curation

Genes (22):
MME S1PR1 ALK TP53 TYMS RXRA EGFR CLDN4 FHL2 CLDN3 CEACAM5 BRCA1 MTHFR H3-4 APC ALDH1A1 ERCC1 KRAS BRAF VDR MIR34A CRIPTO
